regulation of serine-type endopeptidase activity
Danio rerio, Gene Ontology annotations

Any process that modulates the frequency, rate or extent of serine-type endopeptidase activity.

Identifier: GO:1900003
Parent terms: is a regulation of endopeptidase activity
Aspect: biological process
Evidence codes: IMP mutant phenotype

Genes annotated directly (1):
- hpn (hepsin): acts upstream of or within, IMP PMID:23954211
